TG(15:0/o-18:0/20:2n6)
Homo sapiens, Harmonizome dataset HMDB Metabolites of Enzymes

Link: http://www.hmdb.ca/metabolites/HMDB43817
Set type: metabolite
Association: protein-metabolite associations by manual literature curation
Measurement: association by literature curation

Genes (34):
- APOA1 (apolipoprotein A1)
- APOA4 (apolipoprotein A4)
- APOA5 (apolipoprotein A5)
- APOB (apolipoprotein B)
- APOC3 (apolipoprotein C3)
- APOE (apolipoprotein E)
- CD36 (CD36 molecule (CD36 blood group))
- CEL (carboxyl ester lipase)
- CES1 (carboxylesterase 1)
- CETP (cholesteryl ester transfer protein)
- CPT1A (carnitine palmitoyltransferase 1A)
- CPT1B (carnitine palmitoyltransferase 1B)
- CPT2 (carnitine palmitoyltransferase 2)
- DGAT1 (diacylglycerol O-acyltransferase 1)
- DGAT2 (diacylglycerol O-acyltransferase 2)
- LIPA (lipase A, lysosomal acid type)
- LIPC (lipase C, hepatic type)
- LIPE (lipase E, hormone sensitive type)
- LIPF (lipase F, gastric type)
- LIPG (lipase G, endothelial type)
- LPL (lipoprotein lipase)
- MGLL (monoglyceride lipase)
- MOGAT1 (monoacylglycerol O-acyltransferase 1)
- MOGAT2 (monoacylglycerol O-acyltransferase 2)
- MOGAT3 (monoacylglycerol O-acyltransferase 3)
- MTTP (microsomal triglyceride transfer protein)
- P4HB (prolyl 4-hydroxylase subunit beta)
- PLB1 (phospholipase B1)
- PNLIP (pancreatic lipase)
- PNLIPRP1 (pancreatic lipase related protein 1)
- PNLIPRP2 (pancreatic lipase related protein 2 (gene/pseudogene))
- PNPLA3 (patatin like domain 3, 1-acylglycerol-3-phosphate O-acyltransferase)
- PNPLA4 (patatin like domain 4, phospholipase and triacylglycerol lipase)
- SLC27A1 (solute carrier family 27 member 1)
